Disease: frontotemporal dementia
Species: Mus musculus
Database: Rat Genome Database disease ontology annotations
Description: A dementia characterized by progressive neuronal loss predominantly involving the frontal and/or temporal lobes of the brain resulting in a gradual and progressive decline in behavior or language.
Identifier: DOID:9255
Synonyms: DDPAC; disinhibition dementia parkinsonism amyotrophy complex; Disinhibition Dementia Parkinsonism Amytrophy Complex; Familial Pick's Disease; Familial Pick Disease; FLDEM
Parent terms: is a basal ganglia disease; is a Frontotemporal Lobar Degeneration
Child terms with annotated genes: inclusion body myopathy with Paget disease of bone and frontotemporal dementia (6); frontotemporal dementia 1 (2); amyotrophic lateral sclerosis type 6 (1); amyotrophic lateral sclerosis type 15 (1); amyotrophic lateral sclerosis type 22 (1); frontotemporal dementia 2 (2); primary progressive aphasia (4); Pick's disease (10); Frontotemporal Dementia and/or Amyotrophic Lateral Sclerosis (12)
Evidence codes: IAGP association of genotype and phenotype; IMP mutant phenotype; ISO sequence orthology

Genes annotated directly (22):
- Arsa (arylsulfatase A): ISO from ClinVar PMID:10477432
- Bace2 (beta-site APP-cleaving enzyme 2): ISO PMID:22074738
- Chchd10 (coiled-coil-helix-coiled-coil-helix domain containing 10): ISO from ClinVar PMID:24934289
- Chmp2b (charged multivesicular body protein 2B): IAGP from MouseDO; ISO from CTD PMID:16041373; ISO PMID:16041373; 1 more
- Csf1r (colony stimulating factor 1 receptor): ISO from ClinVar PMID:25741868
- Erbb4 (erb-b2 receptor tyrosine kinase 4): ISO from ClinVar PMID:28492532
- Grn (granulin): IMP PMID:21933710; ISO from ClinVar PMID:16199547; ISO PMID:16862116; 4 more
- Hnrnpa2b1 (heterogeneous nuclear ribonucleoprotein A2/B1): ISO from ClinVar PMID:23455423
- Lrrk2 (leucine-rich repeat kinase 2): ISO from ClinVar; ISO PMID:17639429
- Mapt (microtubule-associated protein tau): ISO from ClinVar PMID:10076890; ISO from CTD PMID:10802785; ISO PMID:16407562; 2 more
- Marchf4 (membrane associated ring-CH-type finger 4): ISO from ClinVar PMID:29476165
- Mobp (myelin-associated oligodendrocytic basic protein): disease progression, ISO PMID:24994843
- Nefl (neurofilament, light polypeptide): ISO PMID:29391125
- Optn (optineurin): ISO from ClinVar PMID:25741868
- Prkn (parkin RBR E3 ubiquitin protein ligase): disease progression, IMP PMID:18817929
- Psen1 (presenilin 1): ISO from ClinVar PMID:10441572; ISO from CTD PMID:11094121
- Setx (senataxin): ISO from ClinVar PMID:28492532
- Slc20a2 (solute carrier family 20, member 2): ISO from ClinVar PMID:23334463
- Tardbp (TAR DNA binding protein): IAGP from MouseDO; ISO from ClinVar PMID:18802454
- Trem2 (triggering receptor expressed on myeloid cells 2): IAGP from MouseDO; ISO from ClinVar PMID:23582655
- Tubb4a (tubulin, beta 4A class IVA): ISO from ClinVar PMID:25741868
- Vcp (valosin containing protein): IAGP from MouseDO

Genes annotated directly: ISO from ClinVar (7):
Csde1, Glt8d1, Chrnb4, Tnk1, Tm2d3, Mef2c, Ccnf

Shown not to apply (2):
- Chmp2b : no association, ISO PMID:16979267
- Mapt : no association, ISO PMID:17386961

Further genes annotated to more specific terms (23):
- Adam10 (a disintegrin and metallopeptidase domain 10)
- Anxa11 (annexin A11)
- Atf2 (activating transcription factor 2)
- C9orf72 (C9orf72, member of C9orf72-SMCR8 complex)
- Creb1 (cAMP responsive element binding protein 1)
- Cyld (CYLD lysine 63 deubiquitinase)
- Egf (epidermal growth factor)
- Fos (Fos proto-oncogene, AP-1 transcription factor subunit)
- Fus (fused in sarcoma)
- Hnmt (histamine N-methyltransferase)
- Hnrnpa1 (heterogeneous nuclear ribonucleoprotein A1)
- Jagn1 (jagunal vesicle mediated transporter 1)
- Kif5a (kinesin family member 5A)
- Map2k6 (mitogen-activated protein kinase kinase 6)
- Prnp (prion protein)
- Snca (synuclein, alpha)
- Sncb (synuclein, beta)
- Sqstm1 (sequestosome 1)
- Tbk1 (TANK-binding kinase 1)
- Tnf (tumor necrosis factor)
- Ttc3 (tetratricopeptide repeat domain 3)
- Tuba4a (tubulin, alpha 4A)
- Ubqln2 (ubiquilin 2)
